Myf
Homo sapiens, Harmonizome dataset MotifMap Predicted Transcription Factor Targets

Set type: transcription factor
Association: target gene-transcription factor associations predicted using known transcription factor binding site motifs
Measurement: association by computational motif search

Genes (123):
AAMDC, ACE, ACOT11, AKAP8L, ANKZF1, AP2A1, ARGLU1, ARHGAP18, ARHGAP23, ARID1A, ASIC4, ATXN2, ATXN7L1, BAG6, BCR, BMP6, BTBD8, C19orf67, CA7, CDH13, CDK4, CECR3, CHD7, CIZ1, CLIC4,
CTNNBL1, DAOA-AS1, DDR1, DES, DGAT1, DLX1, DLX6-AS1, DPF1, DPH2, EMC4, ENOPH1, EPHB2, ERFE, ERLIN2, EVL, EXOC3L1, EXOC6, EZH1, FAM178B, FBXW9, FOXP1, FRMD5, FRMPD4, GASK1B, GPR162,
GRIK2, GSE1, HMBOX1, HOXB1, HOXD8, ICA1, IFNL3, IRX5, ITIH1, JPH4, KRTAP4-1, KTN1-AS1, LGR6, LOC100130298, LOC729950, LRRC7, LTBP1, MBD5, MEGF10, MIR206, MIR30E, MIR375, MIR4492, MIR4749, MIR568,
MPRIP, MRPL10, MTSS1, MYL11, MYO1F, NGEF, NHP2, NTNG1, OTOG, PCDHGC4, PI15, PLEKHA7, PLN, POU2F1, POU3F1, PPARGC1B, PTPN5, R3HDM1, RAMP2, RGS3, RHBDL3, RSRC2, SCN8A, SCRIB, SLC25A11,
SMARCA5, SMIM18, SOX13, SPECC1, SPEG, SPTBN1, SYNPO, TACC2, TBC1D1, TCF12, TEF, TLE3, TMC8, TMEM191C, UNC13B, UNC13D, VEZT, VWA5B2, WASF2, WHR1, ZC3H12C, ZMYM6, ZRANB1
